renal tubule
Danio rerio, Alliance of Genome Resources curated wild-type expression

Renal duct that collects filtrate from the renal corpuscle and transports it to the collecting duct.  Different parts of the renal tubule reabsorb specific components of the filtrate to leave only waste.

Identifier: ZFA:0001287
Synonyms: mesonephric tubule; renal tubules
Parent terms: is a renal duct; part of nephron
Child terms with annotated genes: proximal convoluted tubule (3); proximal straight tubule (4); distal late tubule (2); distal early tubule (2); developing mesonephric distal tubule (1)
Aspect: zebrafish anatomy

Genes expressed here (19):
- akr1a1b (aldo-keto reductase family 1, member A1b (aldehyde reductase)): (Adult, immunohistochemistry) PMID:33251496
- bdnf (brain derived neurotrophic factor): (Adult, RNA in situ) PMID:35737348
- bglap (bone gamma-carboxyglutamate protein): (Juvenile:Days 30-44, immunohistochemistry) PMID:16458082
- cdh17 (cadherin 17, LI cadherin (liver-intestine)): (Adult, RNA in situ) PMID:21897357
- clcnk (chloride voltage-gated channel K): (Adult, immunohistochemistry) PMID:31177533
- f11r.1 (F11 receptor, tandem duplicate 1): (Adult, immunohistochemistry) PMID:37123221
- foxj1a (forkhead box J1a): (Adult, RNA in situ) PMID:20937855
- gla (galactosidase, alpha): (Adult, immunohistochemistry) PMID:35242583
- irx1a (iroquois homeobox 1a): (Adult, RNA in situ) PMID:31450023
- irx1b (iroquois homeobox 1b): (Adult, RNA in situ) PMID:31450023
- ngfb (nerve growth factor b (beta polypeptide)): (Adult, RNA in situ) PMID:35737348
- ntf3 (neurotrophin 3): (Adult, RNA in situ) PMID:35737348
- ntrk1 (neurotrophic tyrosine kinase, receptor, type 1): (Adult, RNA in situ) PMID:35737348
- ntrk3a (neurotrophic tyrosine kinase, receptor, type 3a): (Adult, RNA in situ) PMID:35737348
- pglyrp2 (peptidoglycan recognition protein 2): (Adult, immunohistochemistry) PMID:17892854
- pglyrp5 (peptidoglycan recognition protein 5): (Adult, immunohistochemistry) PMID:17892854
- pglyrp6 (peptidoglycan recognition protein 6): (Adult, immunohistochemistry) PMID:17892854
- rhcgb (Rh family C glycoprotein b): (Adult, immunohistochemistry) PMID:17686885
- slc20a1a (solute carrier family 20 member 1a): (Adult, RNA in situ) PMID:21270795

Further genes annotated to more specific terms (6):
- cubn (cubilin (intrinsic factor-cobalamin receptor))
- mafba (MAF bZIP transcription factor Ba)
- slc12a1 (solute carrier family 12 member 1)
- slc12a3 (solute carrier family 12 member 3)
- slc13a1 (solute carrier family 13 member 1)
- trpm7 (transient receptor potential cation channel, subfamily M, member 7)
